Gene list: hsa-miR-4443
Species: Homo sapiens
Database: Harmonizome dataset TargetScan Predicted Conserved microRNA Targets
Link: http://www.targetscan.org/cgi-bin/targetscan/vert_70/targetscan.cgi?mirg=hsa-miR-4443
Set type: microRNA
Association: target gene-microRNA associations predicted using conserved miRNA seed sequences
Measurement: association by computational motif search

Genes (182):
KDM2A, AGPAT4, LOC100505478, RUSC2, NABP1, MITF, TIMP2, B3GALT1, USP51, ENPP6, LRP6, BCL11A, KRTAP4-4, RGSL1, GPX3, PPP1R13B, CITED4, RARB, TRPC3, PDE1B, ZFHX4, ATG12, PDS5A, TRAF4, ACP3,
MED20, ALX3, SIX5, KLHL29, ATRNL1, KCNIP1, TNFSF4, TMEM87A, OPA1, MED13L, DLL4, KPRP, HHAT, USB1, FAM168B, USP2, DGCR8, NONO, CHRNB2, PIK3C2B, CBFA2T2, ANP32E, UNC80, YBX2, CUL2,
SLTM, MAZ, LARP4B, SH3RF2, SPINDOC, RNF4, CREB1, LTN1, NCOA1, PCDH7, SSC4D, AOPEP, LRFN1, CHD6, EFCC1, AKT1, THTPA, ARHGAP44, PLXDC1, LEMD2, PCGF3, ING4, PPP2R3A, SRCAP, METTL9,
CDH24, SPHK2, LZTR1, MON1A, STK38, DNAH11, RELCH, SMARCAD1, DIPK2B, FCGRT, PRRT1, KPNA3, KLHL3, NEURL4, SOX13, NDEL1, MTMR12, GGCX, MDM2, CLCN2, PBX1, FAM193B, MTF1, GPR162, MBD6,
DHDDS, SHISA9, SLC6A4, SLC30A7, CACUL1, BTBD7, USP27X, JOSD1, POU2F2, E2F3, PHF21A, PPM1A, GDF11, CHRDL1, SGSM2, SCAI, RAB11FIP5, BICRA, ADCY5, DPF2, BEGAIN, PCLO, PYDC1, SLC41A1, ZDHHC8,
SYT6, DSEL, MTHFR, ETNK2, CRY2, PAX8, DMTN, NECTIN4, XKRX, ATG14, PAPPA, MFHAS1, CSDC2, TMEM266, LRFN4, ADARB2, CTSC, CAMKK1, LMX1B, TSPAN3, RNF41, YTHDC1, AGPS, PDE11A, ST3GAL2,
MEF2D, FXYD7, MAML3, MLLT6, C3orf70, WIPF3, ELF3, VWA3A, CACNG2, MYADM, CLCN4, ALPK3, MARK2, LIMD1, NALF2, PURB, FOXP2, SPARC, NOL4L, SOCS7, NFIA, SNPH, ONECUT2, NFASC, NAA50,
CBX5, RORA, CLIC5, SH3PXD2A, ZNF629, CHTF8, VAX1
